GO term: sodium:potassium-exchanging ATPase complex
Species: Gallus gallus
Database: Gene Ontology annotations
Description: Sodium:potassium-exchanging ATPases are tetrameric proteins, consisting of two large alpha subunits and two smaller beta subunits. The alpha subunits bear the active site and penetrate the membrane, while the beta subunits carry oligosaccharide groups and face the cell exterior.
Identifier: GO:0005890
Synonyms: sodium/potassium-exchanging ATPase complex
Parent terms: is a cation-transporting ATPase complex; is a plasma membrane protein complex
Aspect: cellular component
Evidence codes: IBA biological aspect of ancestor; IEA electronic annotation

Genes annotated directly (6):
- ATP1A1 (ATPase Na+/K+ transporting subunit alpha 1): part of, IBA; IEA
- ATP1B1 (ATPase Na+/K+ transporting subunit beta 1): part of, IEA; IBA
- ATP1A2 (ATPase Na+/K+ transporting subunit alpha 2): part of, IBA
- ATP1B3 (ATPase Na+/K+ transporting subunit beta 3): part of, IEA; IBA
- ATP1B4 (ATPase Na+/K+ transporting family member beta 4): part of, IEA
- ATP4B (ATPase H+/K+ transporting beta subunit): part of, IEA
